UBE2L6 (Homo sapiens): relations recorded in curated interaction databases

UBE2L6 interacts with ABCF2 (BioGRID) [PMID 27684187]; ACTR1A (BioGRID) [PMID 27684187]; ADAR (IntAct) [PMID 18604270]; ARHGDIA (IntAct/BioGRID) [PMID 21900206]; ARIH1 (BioGRID/HPRD) [PMID 10521492, 22037423]; ARIH2 (IntAct/BioGRID) [PMID 19549727, 22037423, 25416956, 31515488, 32296183, 33961781]; ATP1A1 (BioGRID) [PMID 27684187]; BAG2 (BioGRID) [PMID 27684187]; BAG5 (BioGRID) [PMID 32850835]; BIRC2 (BioGRID) [PMID 12525502]; BTRC (BioGRID) [PMID 37689310]; CBLC (IntAct/BioGRID) [PMID 19549727]; CCNF (BioGRID) [PMID 36114006]; CDK9 (BioGRID) [PMID 27684187]; CFL1 (BioGRID) [PMID 27684187]; COP1 (BioGRID) [PMID 37689310]; CTNNB1 (BioGRID) [PMID 27684187]; DCP1A (BioGRID) [PMID 27684187]; DCTN2 (BioGRID) [PMID 27684187]; DCTN3 (BioGRID) [PMID 27684187]; DNAJA2 (BioGRID) [PMID 27684187]; DNM2 (BioGRID) [PMID 27684187]; DTX3 (IntAct/BioGRID) [PMID 19549727, 32296183]; EEF1G (BioGRID) [PMID 27684187]; FLNB (IntAct) [PMID 19270716].
UBE2L6 interacts with FLT3 (BioGRID) [PMID 20508617]; GNB2 (IntAct) [PMID 32814053]; GNPDA2 (BioGRID) [PMID 33961781]; GPIHBP1 (BioGRID) [PMID 33961781]; HADHB (BioGRID) [PMID 27684187]; HDAC2 (BioGRID) [PMID 27684187]; HERC5 (BioGRID) [PMID 20308324]; HERC6 (IntAct/BioGRID) [PMID 28514442, 33961781]; HSP90AB1 (BioGRID) [PMID 27684187]; HSPA8 (BioGRID) [PMID 27684187]; HUWE1 (BioGRID) [PMID 27684187]; IMMT (BioGRID) [PMID 27684187]; IQGAP1 (BioGRID) [PMID 27684187]; ISG15 (BioGRID) [PMID 16009940]; ITCH (IntAct/BioGRID) [PMID 27684187, 37219487]; KPNB1 (BioGRID) [PMID 27684187]; LITAF (IntAct) [PMID 32814053]; LMNA (BioGRID) [PMID 27684187]; LONRF1 (IntAct/BioGRID) [PMID 19549727, 25416956, 32296183]; MAP3K1 (IntAct/BioGRID) [PMID 19690564]; MCM2 (BioGRID) [PMID 25963833]; MID1 (IntAct/BioGRID) [PMID 32296183]; MUL1 (IntAct/BioGRID) [PMID 19690564]; NAMPT (IntAct) [PMID 18486613]; NEDD4L (BioGRID) [PMID 28972136].
UBE2L6 interacts with OXA1L (BioGRID) [PMID 27684187]; PABPC1 (BioGRID) [PMID 27684187]; PCBP1 (BioGRID) [PMID 27684187]; PHGDH (BioGRID) [PMID 27684187]; PJA2 (IntAct/BioGRID) [PMID 19690564]; PLEKHA4 (BioGRID) [PMID 31091453]; PPA1 (BioGRID) [PMID 27684187]; PRKN (IntAct/BioGRID/HPRD) [PMID 11078524, 21694720, 22271254]; PTBP1 (BioGRID) [PMID 27684187]; RACK1 (BioGRID) [PMID 27684187]; RAD21 (BioGRID) [PMID 22145905]; RANBP2 (BioGRID) [PMID 27684187]; RBCK1 (IntAct/BioGRID) [PMID 19549727, 25416956, 32296183]; RBX1 (BioGRID) [PMID 24828503]; RNF122 (IntAct/BioGRID) [PMID 19690564]; RNF125 (IntAct/BioGRID) [PMID 19549727, 32296183]; RNF144A (IntAct/BioGRID) [PMID 11722579, 19549727]; RNF144B (IntAct/BioGRID/HPRD) [PMID 16427630, 19549727, 19690564]; RNF150 (IntAct/BioGRID) [PMID 19690564]; RNF19A (BioGRID/HPRD) [PMID 11237715]; RNF19B (IntAct/BioGRID) [PMID 16709802]; RNF216 (IntAct/BioGRID/HPRD) [PMID 15107846, 32296183]; RNF25 (IntAct/BioGRID) [PMID 19690564]; RNF4 (BioGRID) [PMID 19690564]; RNF40 (BioGRID/HPRD) [PMID 12121982].
UBE2L6 interacts with RPL12 (BioGRID) [PMID 27684187]; RPL27 (BioGRID) [PMID 27684187]; RPL3 (BioGRID) [PMID 27684187]; RPS15A (BioGRID) [PMID 27684187]; RPS27A (DIP) [PMID 18264111]; RPS9 (BioGRID) [PMID 27684187]; RUNX1 (BioGRID) [PMID 18073335]; RUVBL1 (BioGRID) [PMID 27684187]; RUVBL2 (BioGRID) [PMID 27684187]; SEPTIN9 (BioGRID) [PMID 27684187]; SIAH1 (BioGRID) [PMID 18073335]; SIAH2 (BioGRID/HPRD) [PMID 11786535]; SMC3 (BioGRID) [PMID 27684187]; SMU1 (BioGRID) [PMID 37689310]; SNURF (IntAct) [PMID 19690564]; SPEN (BioGRID/HPRD) [PMID 16583136]; STX1B (HPRD) [PMID 12121982]; SYNCRIP (BioGRID) [PMID 27684187]; TARDBP (BioGRID) [PMID 27684187]; TAX1BP1 (BioGRID) [PMID 33545068]; TCF7L2 (BioGRID) [PMID 27684187]; TIMM8A (BioGRID) [PMID 22037423]; TOPORS (IntAct/BioGRID) [PMID 19690564]; TRAF7 (IntAct/BioGRID) [PMID 19549727]; TRIM25 (BioGRID/HPRD) [PMID 12075357].
UBE2L6 interacts with TRIM27 (IntAct/BioGRID) [PMID 19549727]; TRIM28 (BioGRID) [PMID 35541916]; TRIM62 (IntAct/BioGRID) [PMID 32296183]; TRIM8 (IntAct/BioGRID) [PMID 19549727, 32296183]; TRIP12 (BioGRID) [PMID 27684187]; TYK2 (BioGRID) [PMID 24833526]; UBA1 (BioGRID) [PMID 9153201, 30097011]; UBA52 (DIP) [PMID 18264111]; UBA6 (BioGRID) [PMID 19250909, 33961781]; UBA7 (BioGRID) [PMID 18583345, 19250909]; UBAC2 (BioGRID) [PMID 27684187]; UBB (DIP) [PMID 18264111]; UBC (IntAct/DIP) [PMID 18264111]; UBE3A (BIND/BioGRID/HPRD) [PMID 9153201, 10558980, 17433363]; WFS1 (BioGRID) [PMID 27684187]; WWP2 (BioGRID) [PMID 27684187]; XIAP (BioGRID) [PMID 12525502]; YWHAG (BioGRID) [PMID 27684187]; YWHAQ (BioGRID) [PMID 27684187]; YWHAZ (BioGRID) [PMID 27684187].